Organism: Schizosaccharomyces pombe
Source: PomBase single-locus phenotype annotations

Genes whose perturbation gives this phenotype (2):
- gef1 (RhoGEF for Cdc42 (Gef1)): gef1delta (deletion, microscopy) PMID:31719163
- cdc42 (Rho family GTPase Cdc42): cdc42-G12V (amino_acid_mutation, Not assayed or wild type, microscopy) PMID:31719163

Phenotype: normal protein localization to old growing cell tip
A cell phenotype observed in the vegetative growth phase of the life cycle in which the localization of a protein to the old growing cell tip is normal (i.e. indistinguishable from wild type).
Identifier: FYPO:0007239
Synonyms: normal protein localisation to old growing cell tip; normal protein localization to old growing cell end; normal protein localization to old growing cell tip during vegetative growth
Parent terms: is a normal protein localization during vegetative growth
